# motor neuron axon guidance (GO:0008045)

Organism: Danio rerio
Source: FishEnrichr library GO Biological Process GeneRIF Predicted zscore
Set type: genes predicted for the term from their co-expression with genes already linked to it

Genes (44):
- adgra2 (adhesion G protein-coupled receptor A2)
- aqp1a.1 (aquaporin 1 (Colton blood group) a, tandem duplicate 1)
- atoh8 (atonal bHLH transcription factor 8)
- boc (BOC cell adhesion associated, oncogene regulated)
- cdh5 (cadherin 5)
- dll4 (delta like canonical Notch ligand 4)
- dlx1a (distal-less homeobox 1a)
- dlx2a (distal-less homeobox 2a)
- ednraa (endothelin receptor type Aa)
- egfl7 (EGF like domain multiple 7)
- eng (endoglin)
- etsrp (ETS1-related protein)
- fbn3 (fibrillin 3)
- fgfr2 (fibroblast growth factor receptor 2)
- foxc1a (forkhead box C1a)
- foxc1b (forkhead box C1b)
- frem1b (Fras1 related extracellular matrix 1b)
- hapln1a (hyaluronan and proteoglycan link protein 1a)
- hey1 (hes related family bHLH transcription factor with YRPW motif 1)
- jag1b (jagged canonical Notch ligand 1b)
- jdp2b (Jun dimerization protein 2b)
- kank3 (KN motif and ankyrin repeat domains 3)
- kdrl (kinase insert domain receptor like)
- ldb2a (LIM domain binding 2a)
- lmx1bb (LIM homeobox transcription factor 1, beta b)
- lrp5 (low density lipoprotein receptor-related protein 5)
- mdka (midkine a)
- meis1b (Meis homeobox 1 b)
- pdgfrb (platelet-derived growth factor receptor, beta polypeptide)
- ptmab (prothymosin alpha b)
- quob (quattro b)
- robo1 (roundabout, axon guidance receptor, homolog 1 (Drosophila))
- robo4 (roundabout, axon guidance receptor, homolog 4 (Drosophila))
- sfrp2 (secreted frizzled-related protein 2)
- slit3 (slit homolog 3 (Drosophila))
- sox18 (SRY-box transcription factor 18)
- stab2 (stabilin 2)
- tcf7l2 (transcription factor 7 like 2)
- tgfb1a (transforming growth factor, beta 1a)
- tie1 (tyrosine kinase with immunoglobulin-like and EGF-like domains 1)
- tjp1a (tight junction protein 1a)
- tmem88a (transmembrane protein 88 a)
- top2b (DNA topoisomerase II beta)
- yap1 (Yes1 associated transcriptional regulator)
